# bone morphogenesis

Organism: Homo sapiens
Source: Harmonizome dataset GO Biological Process Annotations 2025
Set type: biological process
Association: gene-biological process associations from curated gene annotations
Measurement: association by literature curation

The process in which bones are generated and organized. (Gene Ontology, GO_0060349)

Genes (15):
BMPR1B, LRP5, OSR2, SKI, ATG9B, LTF, IFITM5, TFAP2A, BMPR2, SFRP4, FGFR2, FGFR3, CYP26B1, ATG9A, MMP13

Link: http://amigo.geneontology.org/amigo/term/GO:0060349
